Organism: Homo sapiens
Source: Harmonizome dataset DisGeNET Gene-Phenotype Associations
Set type: phenotype
Association: gene-phenotype associations curated from genetic association studies
Measurement: genetic association by data aggregation from genome-wide association and other genetic association studies

Genes (12):
- POR (cytochrome p450 oxidoreductase)
- FGFR2 (fibroblast growth factor receptor 2)
- PCNT (pericentrin)
- SCARF2 (scavenger receptor class F member 2)
- SHOX (SHOX homeobox)
- FLNA (filamin A)
- COL11A1 (collagen type XI alpha 1 chain)
- HOXA11 (homeobox A11)
- RECQL4 (RecQ like helicase 4)
- PLOD2 (procollagen-lysine,2-oxoglutarate 5-dioxygenase 2)
- MMP13 (matrix metallopeptidase 13)
- CHST3 (carbohydrate sulfotransferase 3)

Gene set: Ulnar Bowing
Bending of the diaphysis (shaft) of the ulna. (Human Phenotype Ontology, HP_0003031)
Link: https://www.disgenet.org/browser/0/1/0/C1865847
